Organism: Rattus norvegicus
Source: Wikipathways, Enrichment Map gene sets

Genes (14):
Akt1, Bad, Casp9, Flt4, Grb2, Itpkc, Mapk1, Mapk3, Nos3, Pik3cg, Plcg1, Shc1, Vegfc, Vegfd

Pathway: VEGFR 3 signaling
Identifier: WP1964
